Set: MP_OSTEOMALACIA
Species: Mus musculus
Database: MSigDB 2026.2.Mm, Mammalian Phenotype Ontology
Description: gradual softening and bending of the bones due to failure of osteoid tissue to calcify as a result of vitamin D deficiency or renal tubular dysfunction
Exact source: MP:0009445

Members (7):
Ano6, Cyp27b1, Dmp1, Fgf23, Phex, Phospho1, Snx10
